Organism: Gallus gallus
Source: Gene Ontology annotations
Aspect: biological process
Evidence codes: IBA biological aspect of ancestor; IEA electronic annotation

Genes annotated directly (1):
- FH: involved in, IEA; IBA

GO term: fumarate metabolic process
The chemical reactions and pathways involving fumarate, the anion of trans-1,2-ethenedicarboxylic acid, the diastereoisomer of maleate. It is a key intermediate in metabolism and is formed in the TCA cycle from succinate and converted into malate.
Identifier: GO:0006106
Synonyms: fumarate metabolism
Parent terms: is a dicarboxylic acid metabolic process
